# SREBF2 (sterol regulatory element binding transcription factor 2) (part 4 of 4)

Organism: Homo sapiens
Source: TFLink, small- and large-scale evidence

Targets, continued:
MRPL43, RESF1, RPL23A, SPTLC1, CAVIN3, ZNHIT2, AP5S1, DCAF4, PRMT3, ZFP3, PAQR5, ODAD1, APOL6, GAPT, ZNF148, CCDC59, GALNT11, RUFY1, UBE2O, FEZ2, NAT1, ZG16B, RAP2A, DHRS9, LAP3,
MMP15, UFM1, IFI27L2, HSPE1, ENTREP3, PHB1, CTNNA1, ZNFX1, SLC27A3, BMP6, NDC80, ALKBH5, KDM4C, RNF39, EEF1AKMT3, DMGDH, NFKBIA, PRKCZ, CDADC1, BLVRB, HGH1, CERS6, ZNF480, WDR5, CCDC57,
TCP1, RSPH4A, CHAF1B, GPR85, ANKRD37, BTF3L4, ATOSB, PDS5A, RFC5, ZNF718, FKBP14, CRIM1, TNF, FBXO33, CCNG2, TRAM2, IFT122, TCHP, FBXO10, RBM45, CEP162, RMI1, SPAG9, ITGA6, IRF1,
NBPF19, TRIM21, SATB2, TRMT5, LAMTOR1, SLC41A1, ZNF776, EPHA1, TXNDC15, LYZ, GPCPD1, ARHGEF18, ACSBG2, ARF6, TNNI3, ZNF622, RC3H2, UNC93B1, TMEM79, RINT1, RPL27, SNAPC3, HIBADH, AQR, ELOVL1,
ANXA2, GLOD4, TGDS, MEGF9, GARS1, EPS8L1, MT1E, SIRT7, DIS3, HES4, ERCC6L2, S100A11, CHD4, CYP39A1, ZNF488, MRPS22, ATP5PF, ZNF799, CD34, SSPOP, TMEM50A, OTUD1, PABPC1, LY75, SLC19A1,
CHD1, FBXO5, POLR3G, CDK2AP2, BTRC, CACUL1, SCN11A, HENMT1, MTO1, SDHAF3, NOL10, CHST14, REXO5, ZNF37A, CALHM6, TMEM167A, CYP27B1, PRRC1, ACD, PXN, DNAJB1, DOCK6, CSNK1D, MAGIX, NSRP1,
APLF, EMC10, CA13, H2BC14, DHTKD1, CYLD, C7orf57, PNPLA4, WDR90, ITGA2B, SGPP2, ABTB2, CHD6, CREM, TICAM2, BAD, YLPM1, XPOT, SART1, SP110, EME2, SERTAD2, TSNAX, ARPIN-AP3S2, RAB3A,
ZCCHC9, ERLIN2, TRA2A, SNRPA, MTRFR, ATG4C, TMEM91, AKR1B1, CKB, UROS, TMX3, ANKRD12, RILPL2, DORIP1, TGIF2-RAB5IF, PPT1, HLA-DMA, CLASP1, FAM241A, ADCY4, NFKBIL1, SLC25A29, RPH3AL, H2BC21, FOXM1,
SP5, CSNK2A1, ZSCAN2, H2AC14, ARVCF, WDR13, PBX3, CTSS, EXOC7, IL10, POM121C, TAF5L, PODNL1, CPVL, TRMT13, B3GALNT2, VAPB, LRP11, KLK8, ZNF227, ZNF671, CNN2, PRDM4, C11orf97, HECW2,
PCGF2, GPR173, SELENOF, PHACTR1, WDFY4, ODC1, PHF8, CUEDC1, PLLP, IFT74, PEG3, TMEM102, ZFAND3, TANK, MRPL58, ATP6V0E1, STIM2, HSD17B7, CLK2, BROX, RAB27A, TMEM41A, C19orf48P, SPIRE1, MRPS34,
TELO2, CCDC30, EOLA2, FBXL13, SHMT1, GPAA1, MXD1, ELAVL3, TRIM14, JMY, GDF11, FKBP4, KANK2, CGRRF1, MAFB, ZKSCAN2, C6orf47, SMIM12, SNX19, PTGER2, ZNF354A, ARMC1, ZNF677, LYSMD4, DCAF13,
NKAPL, ZNF860, ALDH1B1, IFT38, URI1, JAML, BLCAP, GCDH, HMOX2, HACL2, OGFOD3, ARRDC4, DPCD, HES1, ACIN1, WASHC2C, AUP1, CYTH3, MPV17L2, MMP9, IFT20, SP7, EIF1B, MAGT1, XAB2,
LGALS9C, CD53, CA2, CORO7, WDR87, FOXO6, CCP110, UBE2N, HLA-A, CNST, HNRNPAB, ABITRAM, FANCB, KRT17, MT1F, CHMP5, GNB1L, P2RX4, TNIP2, PRXL2A, WFDC1, LCN2, KIFC2, NPM1, RAMAC,
TM9SF2, TBC1D10C, PHYH, CPQ, PNPT1, BBOF1, ATP5F1B, BIRC5, MTDH, F3, TATDN3, UBR5, RBM26, NOX5, GATA5, PALS1, GNAL, CS, PPTC7, RAD23A, RHOF, ZFP36L1, LTBP3, DYNLL2, EMP3,
IRGQ, C5orf24, AP1G1, LRMDA, EML4, TRGV1, NIPSNAP1, HOXC12, YTHDF2, ATP9B, ABCB6, CALHM2, C2orf68, ZMAT1, ZNF646, RPS25, KCNK7, RRS1, KLLN, RNF103, EP400, CWC22, C6orf62, C2, SHISA4,
KRABD5, MKRN1, TTC29, SLC22A4, ZNF540, EPS15, GOLPH3L, HNRNPA1, FBXL9P, MIB1, XRCC3, RNASE11, TRIM32, NUDT17, ZFPM1, EPC1, ATP5F1E, THNSL2, TCP11L2, HIRIP3, ELMO2, FYB1, OSBPL9, JPH4, TLR4,
KREMEN2, GRM8, TAGLN2, FZD1, MIX23, ALYREF, PARVB, USP53, BRD3OS, ARHGEF19, LCN8, NKIRAS2, SP3, POLR2L, FJX1, INHBC, MTA3, DMC1, NINJ2, RAC3, CBX8, NUDT21, TCEAL3, MTOR, C1orf159,
VWA5B2, TAF15, PLEK, TUBB, RPS11, MED26, CACTIN, MSH2, ACYP2, AARS1, H2AC11, RPL7, DLD, CCNT2, CCT8, BLOC1S5-TXNDC5, EEA1, ZNF571, BMAL2, TSLIG3C, RALGAPB, TICRR, EHMT2, RAB3GAP2, TSR3,
PRMT1, METTL23, PLIN3, TNFRSF12A, ELAC1, CMTR2, DYNC1I2, VASN, RPL8, B9D1, CTHRC1, LTB4R, EIF2S1, TOP3A, PRDM2, GABPB1, ITGAE, BCL6B, BAIAP2, ATP6V1E1, LRP5L, CDK2, SERPINB8, SPATA24, CHCHD2,
SPRR3, SLC25A11, SLC25A27, RAPGEF3, PPP4R3B, ASNS, TIGD7, DCAF15, LMAN1, MYO9B, WFDC3, ZFAND1, TEAD1, PLA2G6, PECAM1, SART3, ATPSCKMT, PBDC1, PRR13, IFT70A, ERVFRD-1, FGF22, GGA3, TRIM4, HERPUD1,
LSM1, CPEB4, ZNF449, ARHGAP18, SSBP4, ATRAID, ZNF611, CYB5R1, ELL2, TIMM10, RELL2, GCA, MED22, SMARCD1, WDR70, DHRSX, PEDS1-UBE2V1, PLSCR4, RIN1, TMEM45A, UBTD2, GRAMD1A, SUMO1, FAM117A, RBM14,
LDHA, ARSB, S100A1, OVOL1, AZIN1, DUSP28, EFTUD2, MAP2K5, MYL11, AHNAK2, CNP, HEG1, ZBTB3, ALG8, HOXC9, CPSF4, FAM221A, OCIAD2, MAF1, NDUFS4, CD14, LRCH4, TRIM36, EFNA4, LYL1,
HNRNPDL, FAM43A, CLPTM1L, ELK1, RUNDC1, AGPAT2, CCDC159, HSCB, TSNARE1, SLC24A1, CENPO, KCNAB2, MARF1, ATRN, MTMR4, GANAB, HIGD1A, OXSM, SLC3A2, FXYD2, SUCLG1, RIDA, RAG1, CPNE8, TMA16,
ASAP1, DHX33, GRHL1, RGMB, BBS7, TRPM2, IGHMBP2, GNA11, NECAP2, IGLV3-22, CFAP263, POFUT4, PFKM, DNAJC13, IFI30, CCT6A, P3H1, LONP1, ARHGAP45, RXRA, NELFE, LRRC57, SGSH, PRMT5, NDUFA10,
MRRF, SLFN13, GIMAP8, SCAPER, AASS, LILRA1, TM9SF1, LRRC42, NOCT, ZNF596, ZNF254, EPS8, SFSWAP, MRPS14, SRSF3, ABCC4, FAM32A, MDH1B, PTCD1, RAB20, PNPLA8, COPS8, CCDC66, NIT1, GTSF1,
OAT, HCFC1R1, TSKU, ZDHHC12, SYF2, LSM11, TRAPPC2, P2RX1, PMM1, ZNF891, SAG, POP5, TRIM59, MDFIC, IFT80, VAMP8, ZNF18, R3HDM2, SCG3, SGCA, MT-ND4L, NANOS3, UFSP1, YAP1, TIMP2,
FAM89B, MYCBP, PDE6G, RASSF8, RUSC1, TTC23, MYO18A, XPNPEP1, APOL1, CFLAR, ZNF782, SPSB1, SLC12A2, UTRN, KCTD16, TRAM1, SAT2, ACRBP, SRC, DYNLT2B, ZNF107, PCGF3, AKAP13, H1-2, TBCK,
UBR2, KLC3, IFT25, LARP1B, RBM38, DBNDD2, SREBF2, MCM3AP, SPPL2A, RASA4, SNX11, BCL2A1, DET1, FAABTP, BTAF1, LIN7B, TRMT10C, DNAAF3, ZNF630, DPM2, NPRL3, DBH, ACP5, DIAPH2, ZBTB38,
PRDX6, VARS2, GRIPAP1, CETN2, HES5, COG3, CORO1A, NCKAP5L, SENP8, ZNF451, SIRPB2, NPEPPS, ANTKMT, SMIM20, FSD2, CRLS1, CCDC71L, DNMBP, POLK, TBC1D2B, CDKN2B, DEPDC4, ATIC, CYB561, RTEL1-TNFRSF6B,
PPME1, EBP, PLEKHG2, ARHGAP17, HEATR3, SH2D5, ADAT1, ARCN1, FAM222B, BEND3, FOXN4, C4orf33, POLR3B, VCF2, EBPL, KRTAP4-2, TRIM25, MMP25, CYP2U1, ICA1L, MZT2A, SOS1, TTLL4, TMCC1, SLCO2B1,
ADAM10, ZNF749, RETSAT, TOX4, KLHDC10, POFUT3, ZNF674, PAM, EXOSC7, NR2C2AP, ATP6V0A2, EPS8L2, DCAF6, SMAD7, E2F3, PRR11, PARP4, HELB, RCCD1, PDE4DIP, CCDC148, STARD3NL, TUBE1, KCTD2, THBS3,
TAF10, PRR35, POMK, VIRMA, CNBP, TAPBPL, MRNIP, TMEM268, TCEANC, SMAD2, SYT13, RBM47, LILRB1, CTNNBL1, KLHL6, DCTN6, PSMA2, EBI3, UBE2L3, WDR47, PARP9, CMSS1, SSBP2, TLR5, HDX,
LIN37, COPG2, RGL1, NUSAP1, DUSP8, SGPP1, ZNF845, BCAP31, SOX12, KYAT3, ZNF134, LMO4, SUPT16H, MYL12A, MPND, ENDOD1, MRPL21, THOC2, CRYGN, TKFC, GPR107, HDAC6, PCDHGC3, NEU1, CFAP119,
DNAH6, GCN1, UBE2V1, MLX, ZNF730, ANK2, HNF4G, SPEG, ADPRM, DYNLRB1, DRC4, CHMP6, PHF12, SPTLC2, ACSF3, REN, ZNF813, ADTRP, OPA1, KPNA4, HNRNPF, CEBPZOS, FAM76B, S100PBP, TRIM28,
NOC4L, MPZL3, NEMP1, NPAS1, TOP2A, CIAO3, QTRT1, TMEM179B, RPS12, TFAP2A, SYPL1, SMARCAD1, CLDN4, C2orf15, VRK3, UBTD1, CNPPD1, MPV17, PRKAG2, VPS37D, MRPL42, COX15, ROCK2, NXT1, ATXN2L,
SCRN3, ZDHHC3, RPL12, ZNF783, PPIH, GPR39, NDUFV2, PROKR1, CCSER2, LRG1, CPD, TMBIM6, ADRA2B, RHBDL1, CPSF6, PKD1, CYB5B, ZNF300, CTU1, SF3B5, RTL8C, TMPPE, CNIH2, TXNL4A, DARS1,
GPR68, UCKL1, ARFGEF2, CDV3, ZBTB7B, ARMCX3, JTB, PUSL1, HACD1, DNAJC14, ABCA3, SLC7A8, NUP88, MED15, DENND6A, NIP7, ZMYND19, FOSL1, FRAT2, MCM7, ZNF706, CLIC4, QKI, DHDH, NBEAL1,
DDI2, OTUD5, RANBP1, COPB1, GALNT4, CYB5R2, RELT, DGUOK, TOR1B, SCN9A, TMEM232, SDC1, SSTR5, MFAP4, NR2C2, MICAL1, TRIP12, TMEM209, HDGF, RGS10, GRAMD2A, MMP24OS, RRM2B, KLHL26, RFX2,
NOL7, SAFB, ADI1, LDLR, PPP6R3, ZNF639, RABIF, TTBK1, PRKAR1A, MCRS1, MET, XPA, POLG2, HARBI1, CENPBD1P, C1QB, ZNF234, TMEM243, PANX1, C18orf32, DAB2, SPHK2, ZMYM6, SIM2, ETV6,
PTPN12, HCAR2, HUS1, SDCBP, FOXO3, FURIN, MAP3K10, MTF1, CDKL5, LPIN1, ABCA5, RWDD1, RPL38, SLC25A44, ABHD16A, MAP3K3, WDR55, FLYWCH1, SASH1, TBC1D2, HHEX, GOLGA3, SYNC, ANKRD24, TBC1D4,
CADM1, RGS2, HINFP, MORN2, LAMTOR4, KMT2C, HS3ST2, CLPB, COXFA4L3, BCAR3, MMD, NOTCH4, MTRF1, ISG15, DACH1, FOXO4, SMIM30, TMED9, ASXL2, AMACR, SPACA9, CLPP, USP21, TSPAN1, WDR44,
CASP8, GCNT2, HDLBP, RCE1, NIFK, DDX21, CDON, CLN5, NUDT1, AGA, DHODH, POLE3, PRELID3B, DCP1B, DHRS4L2, TNFAIP8, CCDC191, CDKN1B, HMGB3, MGAT2, DBNL, RNGTT, PATL1, CATSPERE, TMEM165,
RPL36, S100A2, PTK6, SF3A3, ACADS, VPS37B, INSIG1, SIN3B, UBN1, NUP107, USP34, NSUN2, PLPP3, PKN1, EFNA3, FAM120A, ZMYM4, LOXL1, C3orf52, MRPL13, ITGB5, EXOC4, SRP19, EGR1, ZMYND10,
UBE4A, FNTB, ADPGK, SP100, SLC44A2, RAB3D, RAB5B, GAPDH, UBE2F, FAM222A, MCF2L2, DENND3, HYAL1, RPGR, CDC37, SYCP2L, ARHGAP10, TIGD1, NFIL3, CDCA2, TAGAP, RPL27A, TSLIG1, USP3, NUBP1,
ING2, ACOX1, AGK, ANXA11, KANSL2, SH3GL2, NR1D1, RMND5B, MAP3K14, SET, GANC, GNS, NSMCE2, MAP1S, MTRR, RNF185, ARMC8, TUFT1, CENPM, FUT1, RECQL4, ARHGEF28, CLEC2D, FBXO22, OTUB1,
HSDL1, STX6, CDC7, PDE6D, RAB8B, SIRPA, ZSWIM6, MOK, PSMA4, CHRAC1, EEIG2, SSC5D, CCDC47, APBB1IP, OBSCN-AS1, DHX57, ZNF461, ACSM1, TFPT, ZNF277, XRCC6, PMM2, NOPCHAP1, U2AF1L4, TXLNA,
CCNG1, MSL1, NRP2, MTHFD2, PRMT9, MCM10, PSMB7, TERF1, CSF2RA, MFNG, GNG14, ADAMTS17, PSME3IP1, ENPP4, AACS, KHDRBS3, BRMS1L, CDC27, SPMIP4, PQBP1, NSUN6, SOCS7, DOT1L, C22orf23, MRPS35,
SETX, SIGLEC6, GOSR2, ILRUN, ALX3, EI24, CD33, PALD1, KDELR2, HSD17B4, EXD1, STK4, MSTO1, NUMB, ABCB11, NEDD1, FBXO46, ABRAXAS2, PHF3, ACTR3B, HDHD5, ANKRA2, CDC14A, CEP170, C19orf53,
CTDSPL2, TOP1MT, IMPA2, ZNF106, PDZD11, SLC9A6, PRAG1, ALOX5AP, TMEM63B, SAFB2, ZNF239, TMEM158, RASSF4, SAMD4A, DCAF12, CDS1, H2BC13, GOLM2, TMEM161B, TMEM95, GGH, IL11RA, FHOD1, JADE3, MBD6,
TNFAIP3, FRS3, ERCC1, RNF139, EIF5A2, SYNPO, BRSK1, ZP3, RPA2, GPR84, SLC17A9, ZNF182, HOXC10, GFPT1, POLR1H, HMGB1, GFRA3, RTL5, RIMS4, GTF2H1, TMEM87B, HECTD3, PUDP, CBX2, STXBP1,
DVL1, CCDC93, PXK, ZBTB25, RAD50, PPHLN1, SH3BP5, CISD3, KLHDC4, CNDP2, PKN2, TK1, WNK2, SLC41A3, SRM, GINS4, TTLL1, MRPL32, STK38, TNFSF14, CBFB, MDM2, APC2, IRF2BP2, SNX32,
TIMP1, ZNF800, PCF11, ZNF7, RUBCN, PRDM10, SSR1, TTF2, ZIC2, CIRSR, UGCG, ZNF146, GRN, SMIM15, TMED10, IPPK, ACSL5, TMEM42, NUP50, MRPL27, THOC5, WDR48, TRMT61A, CCNB1, MRPS28,
PLCB3, EPN1, EHBP1L1, CYB5R5, ATOX1, E2F4, NEURL4, IL10RB, NKPD1, USP2, PRIM1, ZBED4, NUDT16, MPZL1, BLTP1, VARS1, YIF1A, RAB3GAP1, H1-1, SS18L1, RPL37, BLVRA, COG4, SLC39A8, ZNF830,
GNG5, ATN1, TNKS2, ZNF248, IGF2BP3, UGGT2, ZBTB6, WNT5B, CDK5RAP2, DOK1, WWP1, NDUFB4, BHLHE41, ADGRE3, ANKRD53, BFAR, RAB11FIP4, ICAM4, HERPUD2, STMP1, MMS22L, PUM1, CCDC134, ZNF256, SPECC1,
SFT2D3, STAT5B, RNF113A, C19orf38, SMDT1, PMFBP1, LHX1, ZNF486, MRI1, ACBD4, MN1, MAGI3, ATP1B3, MAX, RCOR2, IPO5, MAPK10, TMEM214, LARGE1, GCAT, IL27, GSK3A, PHF1, PRPF38A, DAZAP2,
PDIA4, DERL3, TSPAN4, MRPL16, DEK, DNM2, ZNF500, ATP4A, SKP2, LAPTM4A, MEGF6, RPS8, PHIP, RABGEF1, SEC11C, SP140, UNC5B, VPS28, SLC25A40, DGCR8, TBC1D30, CLOCK, UBC, TIPARP, PAOX,
CFAP210, ALK, PPM1F, SLC1A3, CHRD, AZIN2, SNIP1, PPP2R5B, DLG3, HSPA1B, BCKDHA, DENND6B, ADPRS, BRIP1, F11R, TSLIG3A, CYFIP1, PARD3, ZNF625-ZNF20, SMCHD1, GSR, CYP4F2, HACL1, SPATA7, GPR108,
MRC2, KDM2B, SLC24A4, ASPH, PCM1, NOA1, STAMBP, MBTPS1, AVIL, LGALSL, MEF2D, UPP1, GTPBP3, H2BC15, DRG2, PSMG2, F8, GCFC2, VEGFB, ASNSD1, CALCOCO2, NACC2, MBOAT7, ENTPD6, TARS3,
SLC15A3, SLC23A2, KLHL23, SYTL3, ARL15, CDHR4, KLHDC7A, OSBPL7, ZNF79, PAK4, BPTF, KARS1, CHMP2A, SELENOP, MAT1A, LARS2, TBCE, ACSS1, SPAG8, FMNL3, TM4SF1, GCK, SAXO6, MSLN, HSPB6,
PRSS23, PRDX5, TNFRSF1A, CCDC167, GTF3A, USP9X, FHIP1B, LRRC37A3, AAAS, ETFRF1, SWT1, TMEM106C, PIP4P2, MAU2, SUN2, ZIK1, EFEMP2, EXD2, PRG2, ATP5F1C, C11orf68, REPS1, SAP18, FAM234B, TM2D1,
OMA1, RPL5, NEUROG1, GPR155, FBXW11, PSMC3, CDPF1, P2RY8, TNN, LSG1, GRAMD4, SVBP, ANKRD27, PHF20, GSTO2, RPL37A, MS4A14, PPM1M, MYOF, PTRH2, SLC25A17, ENTPD2, PTPRC, LBR, EEF1B2,
PPP1R15B, SAR1B, ANO9, TJAP1, PAF1, TP53INP2, ZNF141, PLCD3, LRRC40, PDCD4, SLC22A5, ALDOC, CYP26B1, CCL20, ENOX1, PSMB6, MRPS9, FAM161B, CTR9, PARP1, ARPC5, EPHB3, LMF1, IARS2, TRAPPC4,
RYK, AZU1, MAP3K8, HSH2D, BCL2L11, STARD5, ORC5, CLN6, ATP5F1D, ADD1, SCAMP2, CMTM2, GLG1, ITPRIPL2, FUS, EPSTI1, GMNC, CCDC90B, MIGA1, RAB11FIP3, ARL5B, ZDHHC9, CCDC7, MLH1, PLOD2,
ESRP2, CBL, CCDC51, SLTM, NEDD4L, TMEM67, DDIAS, GXYLT1, PAPOLA, TNFRSF1B, ZFYVE27, CYP4F11, RPL28, POLE4, GTF3C2, CCL2, CPSF2, CCDC121, CHEK2, NAA15, C6orf52, PSMG3, TMEM210, ENOX2, SIPA1L1,
ACAD11, STYX, COMMD10, DDOST, TMEM160, C19orf47, PRXL2B, MED21, CEP20, CENPU, DCD, RRP1, NUP205, BTBD19, CTDSP1, UBE2H, BRCA2, LCP1, GINS2, PEX1, CEACAM4, CSKMT, PPARA, FICD, RGS5,
AGGF1, DNAJC1, SDC4, TRAFD1, KNOP1, FAM120AOS, TMEM254, RAD51AP1, TMEM43, CDC25A, BLOC1S2, CARNS1, ARFGEF1, ZFYVE26, RBBP4, PATZ1, CNTD1, M6PR, PCYOX1, TNFSF13, SACK1D, ZNF138, NAT9, TMED1, GPR146,
CORO7-PAM16, TDRD3, HDDC3, RSL1D1, GTPBP10, SLC39A7, NOP14, SVIL, VPS37A, BBLN, VPS4B, ACTMAP, TMEM94, PYM1, PES1, GAN, ZNF628, PDCD7, HCN2, CARNMT1, CCDC171, NR4A2, MRM1, KIFAP3, MYMK,
MFSD11, STK11IP, SCAMP5, MTCL2, ADSS2, RWDD4, TMEM138, UBQLN4, HADH, TMTC2, IFT56, SBK3, CCL18, WDR74, ANAPC5, MPRIP, ZNF284, TMEM97, DRG1, NUP153, STX18, NLN, RHBDD1, NRBP2, ZNF786,
MACIR, GOLGA2, RNF214, BNIP2, CAPN7, KIZ, NIBAN1, LNPK, CC2D1B, FAM174B, TSPAN17, RNF4, PLK4, PHACTR4, KDM3A, PARS2, PIK3C2B, SPECC1L, PIGB, CHD8, MADD, ZEB2, KLF10, SLC49A4, PPP1R35,
MGAT5, CATSPERD, C18orf21, PIGZ, ANKRD50, CHMP4B, PNRC1, TSPAN15, NABP1, IDO1, COX5A, S100A8, C14orf93, TCFL5, KANTR, YBX2, PPM1J, AMIGO3, GATD1, MRPS6, DENND1B, ASCL2, SPSB4, CD83, ESCO2,
ATP6AP1, FAM47E, FTL, ENSA, DAXX, DTWD2, SLCO4C1, CTTN, FAM204A, MBLAC2, NF2, LINS1, NDUFB2, SIPA1L3, DST, DSEL, SEC14L5, MX2, DBT, HLA-F, VDAC1, SAXO2, LAMP1, IL5, COIL,
GET3, CYSRT1, SUGP2, CEP250, RPL15, ACAP3, ICAM1, USP19, VSIR, ST8SIA4, CWC25, SKA1, ZNF117, ZNF724, SYT7, ATXN1, MAGOHB, ITGB2, ABCA2, TPK1, VMA22, CAPN1, FPR2, SCPEP1, ZDHHC6,
PRKD2, KBTBD3, SREBF1, ITGB1, INO80B-WBP1, ZNF613, FAM133B, PPM1A, PCYT2, PDHB, ADHFE1, RAB11B, TENT5A, GNL2, BRCA1, ATP5MF, CMC2, ABCG8, GALNS, SESN2, GCGR, ADAMTS14, ZSCAN25, GATAD2A, STUB1,
TMEM123, ERG28, HSPA5, IFT81, RANBP3, CCDC174, RTN2, ODF2L, N4BP2L1, LCMT2, RANGRF, DROSHA, TMEM11, TSPAN9, CCND3, ERBIN, DCTN5, PUM3, C3orf62, TBCB, RPAP2, TUBG2, ZNF397, PPP2CB, CFAP99,
ZBTB17, UACA, CHRNA9, ZNF597, LATS2, KLHDC9, CPEB3, TTC33, ZNF24, PPP1R10, CCNB3, ABHD16B, CLN3, SIAE, TIMM17B, ZNF616, PLCXD2, SLC17A7, PDIK1L, SS18, MIDEAS, GNL1, MAGOH, CCDC3, RAB34,
ZDHHC13, SPNS1, IL1RN, ADAR, IFRD1, TVP23B, DZANK1, ABRAXAS1, HDAC2, MASTL, EHD1, RNASE7, KCNJ15, ZNF664, DHCR7, CD55, MTHFD2L, TBX10, CILP2, ERICH1, MRPL41, LLGL2, LXN, LTK, AP5Z1,
TMEM230, HAUS3, ATP7B, RPUSD1, ANKRD23, KLHL20, HSP90AA1, CCR1, GEMIN6, FGGY, PDLIM2, FBXW7, DUSP16, MKRN2, MTCL1, XRCC2, ERO1B, ZNF606, PEX19, RNF146, GLMP, ACO1, NACC1, CNTNAP1, DYNLT4,
LRRC32, APOBEC3A, LRIG2, SURF4, CHIT1, TRIOBP, ADGRF3, RRBP1, SMCO4, PRR14L, TTC39B, PLA2G4B, NDUFV3, MAN1A2, CNTLN, HLA-DRA, MYBL1, BEGAIN, ASIC1, TOP2B, ORMDL3, ANKMY2, HDAC7, RNF43, SPRYD3,
NOMO3, PMAIP1, STK16, NMB, GCH1, ARL4D, NOP2, NDUFB1, B4GALT2, CCDC157, SP8, MTIF2, EPB41L4A, ATG4A, ARID5B, LSM10, PGAM1, PLEKHB2, MEF2B, ASMTL, NCBP2AS2, PLAU, H2BC4, RBM42, DIAPH3,
APPL2, SIKE1, MPP3, MANF, IARS1, SIN3A, CDKN1C, SRSF9, ELOVL3, RBM23, LRP1B, WASHC4, COL1A1, NQO2, EVI5, WDR36, TMEM35B, HGS, ELOF1, BRI3, CEP170B, FLNB, BBS5, TBC1D13, TRIM52,
DNASE2, TMEM143, MARCHF6, ZFP1, SLC22A31, UVSSA, SMARCC1, SHKBP1, NFIX, PGK1, EWSR1, FASTK, SLC9A8, RRP8, TEX9, SPATA32, MAP3K11, LRRC73, ETFA, ZFP36, SLC35B4, KIAA0825, WHR1, VPS51, ARHGAP25,
GIPC2, SHOC2, CMTR1, C15orf62, KLHL24, NADK, PARL, DDX5, AXDND1, PTPN2, ARID4B, REC8, ZFAND2A, FBXW8, ZNF675, MCEMP1, ZNF529, INTS8, NEURL3, ZNF445, GLRA1, ATP2C1, ZNF26, TAF6, PMEPA1,
GRB7, ZNF765, GABRQ, CHEK1, THEM6, IMMP2L, TFB1M, PALB2, MRPS33, SRP9, USF3, FBXO34, MAPRE1, CDK19, UBA2, GALNT6, HNRNPD, TBC1D8B, KHNYN, EID1, C19orf44, ARHGEF2, ELMO1, PRDM8, TYK2,
GATC, RAB3IP, EEF1D, EID2B, OSGEP, SOCS2, MBD3, PLAAT2, HACE1, ZNF274, SUV39H1, COX7A2, COX18, NT5C3A, GPS2, VASH2, ZBTB22, CFAP418, PTP4A2, ZNF770, SLC25A6, PLEC, SRSF5, MRPL33, ASF1B,
CRK, KCND1, ASPDH, CDHR1, EIF2B1, AANAT, CHCHD7, YTHDF1, DHPS, ANXA5, POFUT2, ALG5, ZNF568, CBFA2T2, FOXC1, NXPE3, CACYBP, NIBAN3, AIRIM, PACSIN2, BAP1, DPY30, UBE4B, FBXW9, HCK,
EPB41L5, CRLF3, OVCA2, SLC26A10P, IL4R, CDCA7L, CARHSP1, STK11, NMRAL1, RAB5A, CDK1, ABCG5, ZNF280D, EFCAB7, ZNF688, SSRP1, C2CD2L, HIC2, CFAP52, ADRM1, PSPH, DDX31, TBC1D25, ATP6V1A, ARMCX1,
FDXACB1, LSM4, CAMK2N2, ZFC3H1, ATP10D, WNT1, DCBLD2, SCAF4, ZFAND2B, PSPC1, ZNF641, PSME2, PIERCE1, CENPQ, SLC25A36, N4BP1, TMEM185B, EPG5, CYFIP2, TSPAN31, SLCO3A1, SEMA6B, APPL1, GIMAP4, DYNC2LI1,
CLNS1A, TRAF3IP3, ASB2, FAM117B, ITPKA, VIPAS39, SORT1, CEP55, TNRC6C, PGM1, NOP16, FARSA, LRWD1, H2AC4, ROMO1, C1GALT1C1, CTTNBP2, BST1, CALM3, COQ5, SYDE2, FIG4, PRNP, CKLF-CMTM1, PKN3,
LYAR, RECK, B4GALT5, PPP2R5D, SPTAN1, ZBTB32, NUFIP1, KDM1A, ST3GAL1, PIGP, POMT2, SLC35E1, DCTN3, ATG12, PTGER1, THRB, C16orf54, NCAPG2, MGMT, WBP1, RPS18, MAST2, NMD3, MGST1, CCDC142,
NME3, CUL4A, ATF4, ACOT7, MDK, CEP152, LAMA5, PLD2, TMPRSS4, TFRC, SLC30A9, PRRT1, ALKBH6, HSF1, USP15, MAPK3, CEP76, GTF2IRD1, CCDC110, MESP1, TFEB, ZNF655, PLXNB2, TEX14, SRPRA,
CDC23, COL5A1, EXOC1, PFDN5, FAS, OPN3, SCAMP1, NONO, COMMD5, NDUFB5, MAOA, TMEM68, ANKZF1, TTC21B, DMXL1, KAZALD1, ACOX3, MSH3, SKA3, ATAD3B, SH3BGRL3, DNAL4, MICOS10-NBL1, AKT1, VAV1,
CPNE7, SESTD1, UQCC3, GK, SMC5, FAM168B, DNAJB11, ZNF570, PCIF1, TTC5, OFD1, NCKAP1L, GLB1L2, WIPI1, RAD18, ALKBH7, KLF7, MAT2A, LRRC1, STARD3, SERTAD1, TMEM240, ZNF471, YIPF6, SLC46A3,
ECT2, LZIC, CCNB1IP1, CDHR2, NFYB, GPRC5A, ALDH3B1, PLOD1, TSPAN10, AIMP1, NCAPD2, PPARD, SPRYD4, OPTN, STXBP4, FBXO24, SLC29A3, DNMT1, OSGEPL1, SPTBN4, TRAPPC5, ARIH2, MFAP1, PXMP2, KIAA0040,
PCMTD1, NOLC1, RPS6KA5, COPS5, FBRS, KAT14, TTC23L, LRP12, LPXN, TPCN2, FABP3, MYPOP, BCL11A, ERCC8, RECQL5, FEM1C, SPATS2, KCTD15, SMYD5, WDR12, RBM25, TK2, AAMP, UNG, PWWP3A,
TRPC4AP, NAPEPLD, COPS7B, PINK1, GPR137, SNRNP35, PNO1, FAR1, ANKRD13A, SCLT1, METAP1, MEX3B, CARS2, POLR1F, BRF2, SLC25A16, CREBRF, GAS2L1, NFXL1, NUDT4, IGLV1-47, C16orf86, TOB2, SEC11A, FKTN,
SLC25A32, EARS2, RBM39, METTL8, PHLDB2, TYW2, TASOR, VILL, JMJD1C, RELB, CEP97, RNF126, SRR, DOCK8, SCLY, DMAC2, CHSY1, CXCL10, APOO, GOSR1, RNF216, CCDC97, FOXD1, RAP1B, MPPE1,
TTC12, WDR35, ATP8B3, PCCA, BRAP, ZNF850, TDRKH, ARID4A, CHRDL2, XYLB, SNX22, CUL5, LRRN2, HNRNPU, MLKL, CCPG1, RAD1, RPL24, GABARAP, RBM4B, TSN, TTF1, ZNF304, NRF1, ALDH16A1,
ZDHHC16, PDCD6, QSOX1, PHRF1, ZFP30, WDR31, NUP42, OCEL1, ST3GAL2, ZNF778, CACNA1S, TAF6L, EPDR1, CASKIN2, TRGJP1, ZNG1A, CD44, METTL1, UTP18, PRPSAP2, USP7, ASCC1, ZNF318, EPHX3, SPATC1L,
ERLEC1, ANGEL1, CSNK2B, KMO, BMP2K, TRIM22, PPOX, PCNT, SLC10A3, HAGH, RTN4IP1, BCL6, ZFYVE16, RAB39A, THOP1, COXFA4, TTBK2, DHX34, SFXN5, CIAO1, LYRM9, UBQLN2, YWHAE, RBM8A, GPBP1,
NFATC1, CASP2, RPN1, ACAA2, ERMARD, SIGIRR, ANKRD9, CDC45, HMGCS1, TSEN54, TMEM82, THOC1, PDXP, CCDC74B, MTG1, GLDC, CNBD2, LPAR1, SRSF7, PTX3, COPZ1, CDIP1, PDCD6IP, ERP44, IL10RA,
TLE5, TPST1, TBKBP1, MAZ, HS1BP3, TSEN2, CDC42EP2, EIF4G1, LSM5, EFNB1, KIAA1328, SCAF8, CHURC1, PPIL3, ABHD17A, ZBTB47, YJU2, GAREM1, AIFM3, GLCE, ELAC2, APBA3, CTRB2, MT1X, FCGR1A,
YBX3, CYP4V2, ELAVL1, LAD1, DNAJB9, XBP1, DNAJC28, SLC8A2, TULP3, SLC15A4, SCIMP, TBL3, MST1, PPFIBP2, RPL29, CLCC1, DYNC2I1, SCAF1, ZSCAN5A, KLHL29, RIPK2, ZNF512, SPTBN5, RETREG3, GTF3C4,
TFAM, NOP56, RLF, PLXDC1, AFF1, ZNG1C, SCN4A, TOP3B, CDK20, TRUB2, FN3KRP, CATSPERQ, RAB21, RIPOR1, FANCA, EIF4A3, PDHA1, ZFR, ALDH7A1, SPRY3, SOCS4, LHFPL3, PIP5K1A, ANKRD54, EIF2AK3,
PPP1CB, UNC79, RABL2B, INHBA, NIPA2, IRF6, KIAA2013, EFCAB11, METTL4, PPM1N, ARHGAP26, ZSWIM4, APOL3, CDK13, NAB2, ZNF552, ABHD8, PIK3C2A, ACAA1, IL6ST, CAMTA1, IL18R1, NOTCH2NLA, MT-ND3, GDE1,
ENTPD4, IPO11, ICAM5, LY96, MGME1, ZNF280B, TFAP4, DKKL1, SQOR, NPTX2, UBXN8, CFDP1, RPL4, CCNA2, APEX1, EXD3, SARS2, EFCAB5, GLB1, AP4B1, ZNF703, ACOT1, WASF1, ZBTB9, PPM1G,
CLEC7A, RNF166, DTX3, CEBPA, MEAF6, DHRS3, C6orf89, MMACHC, SKP1, SKIL, CAMKK2, RHEBL1, RPUSD3, SMG7, SSX2IP, WWOX, ZNF41, GATM, NEDD8, PPP1R3D, HSPA9, CREB5, INSIG2, SARS1, VNN1,
VEZF1, RSPH3, COA1, ZBTB11, VPS35, BTBD6, LMBR1, KLHL32, SERP1, CIRBP, CDK11B, SLC9A1, SRSF6, DHRS13, MAPK12, GGN, CEP85L, ZNF44, RILP, SESN3, RHBG, TM7SF2, DRC9, BAHCC1, DCAF1,
TMCO1, PCSK7, TRIM5, MRPL49, RORC, DLGAP4, GRAMD2B, NFKB2, ASCC3, VGLL4, MGLL, HMCN2, PLOD3, WDR75, PUF60, NUMA1, TIMM50, KDM4B, SLX9, CEP70, CHD2, SETD1A, TESPA1, TMEM176B, VEZT,
CHLSN, EFCAB13, SLC27A1, KCNK4, SENP2, ETV5, ZNF468, SUMF2, HNRNPUL2-BSCL2, SORL1, ZDHHC22, BCL7C, GUF1, FAF1, INPP5A, ASH1L, MRPL50, SLC39A9, PIGF, ADD3, CCDC71, SRRM3, SMAP2, KCNIP2, LYRM2
